Set: PMC9234055-main.nxml--Nearest Neighbour Genes Based On Tissue AXL-RNA Expression In Tissues AXL
Species: Homo sapiens
Database: Enrichr library Rummagene kinases
Study: PMC9234055
Set type: gene sets mined from supplementary tables of open-access papers
Resource: https://rummagene.com/

Genes (15):
ADAT3, BEND6, CTSL, CTSV, KRT8, MRPL16, N4BP2, NLRP2, NLRP7, P2RY6, PLD4, PLS3, TTC24, UCHL3, VKORC1L1
